Thickened helices
Homo sapiens, Human Phenotype Ontology gene annotations

Increased thickness of the helix of the ear.

Identifier: HP:0000391
Synonyms: Thick helix
Parent terms: is a Abnormal helix morphology

Genes with this phenotype in their diseases (55):
- GDF11 (growth differentiation factor 11): vertebral hypersegmentation and orofacial anomalies (OMIM:619122, 5/12)
- PIGW (phosphatidylinositol glycan anchor biosynthesis class W): Hyperphosphatasia-intellectual disability syndrome (ORPHA:247262, occasional)
- BRAF (B-Raf proto-oncogene, serine/threonine kinase): cardiofaciocutaneous syndrome 1 (OMIM:115150, 2/2); Cardiofaciocutaneous syndrome (ORPHA:1340, very frequent); Noonan syndrome (ORPHA:648, very frequent); 1 more
- RRAS (RAS related): Noonan syndrome (ORPHA:648, very frequent)
- PPP1CB (protein phosphatase 1 catalytic subunit beta): Noonan syndrome-like disorder with loose anagen hair 2 (OMIM:617506, 1/8)
- BMP2 (bone morphogenetic protein 2): 20p12.3 microdeletion syndrome (ORPHA:261295, occasional)
- PTPN11 (protein tyrosine phosphatase non-receptor type 11): Noonan syndrome (ORPHA:648, very frequent)
- LZTR1 (leucine zipper like post translational regulator 1): Noonan syndrome (ORPHA:648, very frequent)
- AFF4 (ALF transcription elongation factor 4): cognitive impairment - coarse facies - heart defects - obesity - pulmonary involvement - short stature - skeletal dysplasia syndrome (OMIM:616368, 1/3)
- DDX3X (DEAD-box helicase 3 X-linked): Toriello-Carey syndrome (ORPHA:3338, occasional)
- SIN3A (SIN3 transcription regulator family member A): chromosome 15q24 deletion syndrome (OMIM:613406, 3/12)
- PGAP3 (post-GPI attachment to proteins phospholipase 3): Hyperphosphatasia-intellectual disability syndrome (ORPHA:247262, occasional)
- MARK2 (microtubule affinity regulating kinase 2): autosomal dominant intellectual developmental disorder 76 (OMIM:621285, 1/6)
- PIGO (phosphatidylinositol glycan anchor biosynthesis class O): Hyperphosphatasia-intellectual disability syndrome (ORPHA:247262, occasional)
- KRAS (KRas proto-oncogene, GTPase): cardiofaciocutaneous syndrome 1 (OMIM:115150, 2/2); Cardiofaciocutaneous syndrome (ORPHA:1340, very frequent); Noonan syndrome (ORPHA:648, very frequent); 1 more
- RAF1 (Raf-1 proto-oncogene, serine/threonine kinase): Noonan syndrome 5 (OMIM:611553, 20/23); Noonan syndrome (ORPHA:648, very frequent)
- SEPHS1 (selenophosphate synthetase 1): Ververi-Brady syndrome 2 (OMIM:621325, 2/5)
- CDH2 (cadherin 2): agenesis of corpus callosum, cardiac, ocular, and genital syndrome (OMIM:618929, 3/9)
- ADAMTSL2 (ADAMTS like 2): geleophysic dysplasia 1 (OMIM:231050)
- PIGL (phosphatidylinositol glycan anchor biosynthesis class L): Hyperphosphatasia-intellectual disability syndrome (ORPHA:247262, occasional)
- SOS2 (SOS Ras/Rho guanine nucleotide exchange factor 2): Noonan syndrome (ORPHA:648, very frequent)
- RNU2-2 (RNA, U2 small nuclear 2): developmental and epileptic encephalopathy 119 (OMIM:621304, 1/1)
- DIS3L2 (DIS3 like 3'-5' exoribonuclease 2): Perlman syndrome (ORPHA:2849, frequent)
- RASA2 (RAS p21 protein activator 2): Noonan syndrome (ORPHA:648, very frequent)
- MAP2K2 (mitogen-activated protein kinase kinase 2): cardiofaciocutaneous syndrome 1 (OMIM:115150, 2/2); Cardiofaciocutaneous syndrome (ORPHA:1340, very frequent)
- PBX1 (PBX homeobox 1): congenital anomalies of kidney and urinary tract syndrome with or without hearing loss, abnormal ears, or developmental delay (OMIM:617641)
- CBL (Cbl proto-oncogene): Noonan syndrome (ORPHA:648, very frequent)
- SOS1 (SOS Ras/Rac guanine nucleotide exchange factor 1): Noonan syndrome (ORPHA:648, very frequent); Noonan syndrome 4 (OMIM:610733, 17/17)
- PIGS (phosphatidylinositol glycan anchor biosynthesis class S): glycosylphosphatidylinositol biosynthesis defect 18 (OMIM:618143, 4/4)
- NBN (nibrin): Nijmegen breakage syndrome (OMIM:251260, 1/1)
- PIGV (phosphatidylinositol glycan anchor biosynthesis class V): Hyperphosphatasia-intellectual disability syndrome (ORPHA:247262, occasional)
- SPOP (speckle type BTB/POZ protein): neurodevelopmental disorder with microcephaly and dysmorphic facies (OMIM:618828, 1/2)
- XYLT2 (xylosyltransferase 2): Spondylo-ocular syndrome (ORPHA:85194, occasional)
- SUPT16H (SPT16 homolog, facilitates chromatin remodeling subunit): neurodevelopmental disorder with dysmorphic facies and thin corpus callosum (OMIM:619480, 1/5)
- SMS (spermine synthase): X-linked intellectual disability, Snyder type (ORPHA:3063, very rare)
- FGFR2 (fibroblast growth factor receptor 2): Cutis gyrata-acanthosis nigricans-craniosynostosis syndrome (ORPHA:1555, occasional)
- MAP2K1 (mitogen-activated protein kinase kinase 1): cardiofaciocutaneous syndrome 1 (OMIM:115150, 2/2); Cardiofaciocutaneous syndrome (ORPHA:1340, very frequent)
- H4C5 (H4 clustered histone 5): Tessadori-Van Haaften neurodevelopmental syndrome 3 (OMIM:619950, 1/17)
- SPRED2 (sprouty related EVH1 domain containing 2): Noonan syndrome (ORPHA:648, very frequent)
- PGAP2 (post-GPI attachment to proteins 2): Hyperphosphatasia-intellectual disability syndrome (ORPHA:247262, occasional)
- RB1 (RB transcriptional corepressor 1): Monosomy 13q14 syndrome (ORPHA:1587, very frequent)
- ZFX (zinc finger protein X-linked): intellectual developmental disorder, X-linked, syndromic 37 (OMIM:301118, 2/18)
- JKAMP (JNK1/MAPK8 associated membrane protein): neurodevelopmental disorder with seizures and impaired intellectual and language development (OMIM:621533, 1/1)
- TAF1 (TATA-box binding protein associated factor 1): intellectual developmental disorder, X-linked, syndromic 33 (OMIM:300966)
- NRAS (NRAS proto-oncogene, GTPase): Noonan syndrome (ORPHA:648, very frequent)
- EDEM3 (ER degradation enhancing alpha-mannosidase like protein 3): congenital disorder of glycosylation, type 2v (OMIM:619493, 3/12)
- DYRK1A (dual specificity tyrosine phosphorylation regulated kinase 1A): DYRK1A-related intellectual disability syndrome (OMIM:614104, 1/1)
- PIGY (phosphatidylinositol glycan anchor biosynthesis class Y): Hyperphosphatasia-intellectual disability syndrome (ORPHA:247262, occasional)
- FBN1 (fibrillin 1): Weill-Marchesani syndrome 2, dominant (OMIM:608328, 1/1)
- MRAS (muscle RAS oncogene homolog): Noonan syndrome (ORPHA:648, very frequent)
- HIVEP2 (HIVEP zinc finger 2): intellectual developmental disorder, autosomal dominant 43 (OMIM:616977, 1/6)
- TCF4 (transcription factor 4): Pitt-Hopkins syndrome (ORPHA:2896, very frequent); Pitt-Hopkins syndrome (OMIM:610954, 4/4)
- RRAS2 (RAS related 2): Noonan syndrome (ORPHA:648, very frequent)
- HYAL2 (hyaluronidase 2): Muggenthaler-Chowdhury-Chioza syndrome (OMIM:621063, 4/7)
- RIT1 (Ras like without CAAX 1): Noonan syndrome (ORPHA:648, very frequent)
